# sirenomelia

Organism: Mus musculus
Source: Mouse Genome Informatics, Mammalian Phenotype annotations of single-gene genotypes

fusion of the caudal-most (posterior or lower) limbs often with partial or complete fusion of the autopods

Genes whose perturbation gives this phenotype (6):
- Cyp26a1 (cytochrome P450, family 26, subfamily a, polypeptide 1): Cyp26a1<tm1.1Hmd>/Cyp26a1<tm1.1Hmd> PMID:11157777; Cyp26a1<tm1.1Ptk>/Cyp26a1<tm1.1Ptk> PMID:11157778
- Dact1 (dishevelled-binding antagonist of beta-catenin 1): Dact1<tm1.1Bnrc>/Dact1<tm1.1Bnrc> PMID:19701191
- Lrp6 (low density lipoprotein receptor-related protein 6): Lrp6<Gt(Ex187)Byg>/Lrp6<Gt(Ex187)Byg> PMID:11029008; Lrp6<tm1.2Cjz>/Lrp6<tm1.2Cjz> PMID:19653321
- Map4k4 (mitogen-activated protein kinase kinase kinase kinase 4): Map4k4<tm1Eys>/Map4k4<tm1Eys> PMID:11290295
- srn (siren): srn/srn
- Wnt3a (WNT family member 3A): Wnt3a<tm1Amc>/Wnt3a<tm1Amc> PMID:11335109; Wnt3a<strtls>/Wnt3a<strtls> PMID:21559415

Identifier: MP:0003445
Synonyms: mermaid malformation; symmelia; sympus
Parent terms: is a abnormal hindlimb morphology; is a abnormal left-right axis patterning; is a abnormal limb development
